Gene list: Vesicle membrane
Species: Homo sapiens
Database: Enrichr library Jensen COMPARTMENTS
Set type: proteins located in a subcellular compartment
Resource: http://compartments.jensenlab.org/

Genes (485):
ABCA3 ABCC4 ABCC8 ACP3 ACRBP ADAM8 AFTPH AGTRAP AHNAK2 AMPH ANKRD27 ANXA1 ANXA3 ANXA4 AP1B1 AP1G1 AP1G2 AP1M1 AP1M2 AP1S1 AP1S2 AP1S3 AP2A1 AP2A2 AP2B1
AP2M1 AP2S1 AP3B1 AP3B2 AP3M1 AP3M2 AP3S1 AP3S2 APLP2 APOB APPBP2 APPL1 AQP2 AQP6 AREG ARFGEF3 ARHGAP21 ARRB1 ASPSCR1 ATG12 ATG5 ATP10B ATP13A2 ATP2A2 ATP6V0A1
ATP6V0A2 ATP6V0A4 ATP6V0B ATP6V0C ATP6V0D1 ATP6V0D2 ATP6V0E1 ATP6V0E2 ATP8A1 ATP8B3 AZU1 B2M BACE1 BAIAP2L2 BCL2L1 BSG C2CD5 CA4 CACNG2 CACNG3 CACNG4 CACNG8 CADPS CADPS2 CALY
CAMK2A CAMK2B CAMK2D CAMK2G CAMKV CAV1 CAV2 CBARP CD163 CD207 CD36 CD46 CD59 CD63 CD74 CD9 CDC50A CEACAM1 CEMIP CHGA CHMP4A CLCA1 CLCN3 CLIC4 CLIP1
CLTA CLTB CLTC CLTCL1 CLVS1 CLVS2 CNIH1 CNIH2 CNIH3 COLEC12 COPA COPB1 COPB2 COPE COPG1 COPG2 COPZ1 COPZ2 CORO1A CPE CUZD1 CYB5R1 CYBA CYBB DAB2
DBH DBNL DCT DENND1A DENND4C DIPK2A DISP3 DLG4 DMBT1 DMXL2 DNAJC5 DNM1L DNM2 DOC2A DRD2 DTNBP1 DYSF ECE2 ENTPD7 EPN2 EPS15 EQTN EXOC3 FAM170B FCGR1A
FCGR1BP FLOT2 FLRT1 FMN2 FNDC3A FOLR1 FZD2 FZD4 FZD5 FZD6 GABARAPL1 GABRA2 GAD1 GAD2 GDE1 GIPC1 GOSR2 GPER1 GPR143 GPR161 GPRC5A GPRC5B GPRC5C GRB2 GRIA1
GRIA2 GRIA3 GRIA4 HBEGF HIP1 HIP1R HLA-A HLA-B HLA-C HLA-DPA1 HLA-DPB1 HLA-DQA2 HLA-DRA HLA-DRB1 HLA-DRB5 HLA-E HLA-F HLA-G HSPA8 HTT ICA1 IFNGR2 IL15RA INPP5B IRGM
ITGA2B ITGB3 ITPR1 ITPR2 ITPR3 IZUMO1 KCNJ4 KCNQ1 KDELR1 KIF1B KIFC3 LAMP1 LAMP2 LAMP3 LAMP5 LDLR LMAN1 LNPEP LRIG3 LRP1 LRRK2 MALRD1 MARCHF1 MARCHF11 MARCHF3
MARCHF8 MARCO MCFD2 MDM2 MSR1 MYO5B MYO6 MYOF N4BP3 NCALD NCK1 NCK2 NECAP1 NECAP2 NOS3 NOSTRIN NPC1L1 NRGN NSG2 OCA2 OCRL OTOF PACSIN1 PACSIN2 PAM
PCDH7 PCSK4 PDE6D PHACTR2 PI4K2A PICK1 PIK3C3 PIK3R4 PIKFYVE PLA1A PLA2G4D PTCH1 PTPRN PTPRN2 RAB10 RAB11A RAB11B RAB11FIP1 RAB11FIP2 RAB11FIP5 RAB13 RAB14 RAB20 RAB21 RAB22A
RAB23 RAB26 RAB27A RAB27B RAB31 RAB32 RAB34 RAB38 RAB39A RAB3A RAB43 RAB5A RAB7A RAB8A RAB8B RAB9A RAB9B RAC2 RALA RASSF9 RHBG RILP RND2 RNF144A ROR2
RPH3A RPH3AL RPS27A SAR1B SAYSD1 SCAMP5 SCAP SCARB1 SCARF1 SCG3 SCGN SCNN1B SCYL1 SEC13 SEC23A SEC23B SEC23IP SEC24A SEC24B SEC24C SEC24D SEC31A SEC31B SELP SEMA4C
SERPINA5 SFN SGIP1 SGSM1 SH3GL2 SH3KBP1 SLC11A1 SLC17A5 SLC17A6 SLC17A7 SLC17A8 SLC18A1 SLC18A2 SLC18A3 SLC26A6 SLC2A4 SLC2A8 SLC30A3 SLC30A5 SLC30A8 SLC32A1 SLC45A2 SLC5A6 SLC6A17 SLC75A1
SMAGP SMO SNAPIN SNCA SNTB2 SNX15 SNX17 SNX18 SNX19 SNX21 SNX22 SNX24 SNX33 SNX5 SNX7 SNX9 SPACA1 SPACA3 SPARC SPIRE1 SPIRE2 SPRED2 SREBF1 SREBF2 STAB1
STAB2 STING1 STX17 STX1A STX3 STX5 STXBP2 STXBP5 SUN1 SV2A SV2B SV2C SVOP SYCN SYN1 SYN3 SYNGR1 SYNGR2 SYNGR3 SYNGR4 SYNJ1 SYNPR SYNRG SYP SYPL1
SYPL2 SYT1 SYT10 SYT11 SYT12 SYT2 SYT3 SYT4 SYT5 SYT6 SYT7 SYT9 SYTL4 TAOK2 TBC1D4 TCIRG1 TEKT3 TEX101 TGFA TH TLR1 TLR2 TLR6 TMED10 TMED2
TMED3 TMED7 TMEM163 TMEM184A TMEM190 TMEM225 TMEM67 TMX3 TNK2 TOR1A TRAF2 TRIM72 TRIP11 TRPM2 TYR TYRP1 UBA52 UBB UBC ULK2 USO1 VAMP1 VAMP2 VAMP3 VAMP5
VAMP7 VAMP8 VMA12 VMA21 VOPP1 VTI1A VTI1B WAS WASL WHAMM WLS WNT1 WNT3 WNT3A WNT4 WNT5A WNT5B WNT6 WNT7A WNT7B YKT6 YWHAB YWHAE YWHAG YWHAH
YWHAQ YWHAZ ZDHHC13 ZDHHC17 ZDHHC8 ZG16 ZNRF1 ZNRF2 ZP3 ZPBP
